# Malan syndrome

Organism: Mus musculus
Source: Alliance of Genome Resources disease annotations
Evidence codes: IEA electronic annotation; TAS traceable author statement

A bone development disease that is characterized by overgrowth, advanced bone age, macrocephaly, and dysmorphic facial features and that has material basis in heterozygous mutation in the NFIX gene on chromosome 19p13.13.

Associated genes (1):
- Nfix (nuclear factor I/X): implicated, TAS (Nfix<tm1.1Rmg>) PMID:30503862 | implicated via orthology, IEA based on NFIX (Hsa)

Identifier: DOID:0112102
Synonyms: Malan overgrowth syndrome; MALNS; SOTOS2; Sotos syndrome 2
Parent terms: is a autosomal dominant disease; is a bone development disease
